Organism: Mus musculus
Source: DIANA-TarBase v9

Targets supported by HITS-CLIP (3):
Fam8a1, Snd1, Impa1

microRNA: mmu-miR-1927
